# formaldehyde dehydrogenase activity (GO:0018467)

Organism: Mus musculus
Source: miEAA, GO Annotations indirect mature

microRNAs (1):
- mmu-miR-301b-3p
